all-trans-retinol binding
Homo sapiens, Gene Ontology annotations

Binding to all-trans-retinol.

Identifier: GO:1904768
Parent terms: is a retinol binding
Aspect: molecular function
Evidence codes: IBA biological aspect of ancestor; IDA direct assay; TAS traceable author statement

Genes annotated directly (5):
- RBP1 (retinol binding protein 1): enables, IDA PMID:28057518; IBA
- RBP4 (retinol binding protein 4): enables, TAS
- RBP2 (retinol binding protein 2): enables, TAS
- CYP2W1 (cytochrome P450 family 2 subfamily W member 1): enables, IDA PMID:26936974
- CYP27C1 (cytochrome P450 family 27 subfamily C member 1): enables, IDA PMID:27059013; IBA
